Pericyte, Blood vessel
Homo sapiens, CellMarker 2.0

Cell Ontology: CL:0000669
Papers: Tryptophan 2,3-Dioxygenase Expression Identified in Human Hepatocellular Carcinoma Cells and in Intratumoral Pericytes of Most Cancers. Cancer immunology research 2019 (PMID 31806639) | A vasculature niche orchestrates stromal cell phenotype through PDGF signaling: Importance in human fibrotic disease. Proceedings of the National Academy of Sciences of the United States of America 2022 (PMID 35320046) | Single-cell transcriptional profiling of human thymic stroma uncovers novel cellular heterogeneity in the thymic medulla. Nature communications 2021 (PMID 33597545)
Tissue: Blood vessel
Condition: normal

Marker genes (6):
- PDGFRβ: review (PMID 31806639)
- MCAM (melanoma cell adhesion molecule): reported as CD146; experiment (PMID 33597545, 35320046)
- PDGFRB (platelet derived growth factor receptor beta): experiment (PMID 33597545)
- CSPG4 (chondroitin sulfate proteoglycan 4): experiment (PMID 33597545)
- α-SMA: experiment (PMID 35320046)
- ITGB1 (integrin subunit beta 1): reported as CD29; experiment (PMID 35320046)
